Gene set: Ureteric Bud cell:Fetal Kidney
Species: Homo sapiens
Database: Enrichr library CellMarker Augmented 2021
Set type: marker genes of a cell type
Resource: http://biocc.hrbmu.edu.cn/CellMarker/

Genes (99):
ADAMTS20, AIF1L, ART5, B4GALNT4, CBX2, CDC25A, CER1, CLDN6, COL26A1, COL2A1, COL4A5, COL4A6, CSRP2, CTSV, CXADR, DEPDC1, DNMT3B, DSG2, EFNB3, ENAH, ETV4, FAT1, FBN3, FGF19, FKBP10,
FRAS1, FZD7, GABRQ, GLI2, GPR161, GPR50, GPX8, GULP1, HCN4, HDAC2, HES3, HMGA2, HMGB3, HS6ST2, IGDCC3, IGF2BP1, IGFBPL1, IGSF3, IL17RD, IRS4, KDM1A, KIF7, LAMA1, LAPTM4B, LIN28A,
LIN28B, LYPD6, MDK, MEIS3, MEX3A, MFAP2, MID1, MSI1, MYH10, NKAIN1, NKX1-2, NMU, NXN, OTX2, PAICS, PHF21B, PHGDH, PLA2G3, PLEKHG4B, PRTG, PTK7, RAC3, RAI14, RASL11B, RCN2,
RCOR2, ROR1, SALL4, SEPHS1, SEZ6L2, SIX4, SLC7A3, SOX3, SP8, SPSB4, TEAD2, TEAD4, TENM3, TMEFF1, TMSB15A, TSPAN6, TUBB2B, TUBB3, TUSC3, TYRO3, VANGL2, ZIC2, ZIC3, ZIC5
